Organism: Arabidopsis thaliana
Source: Gene Ontology annotations
Aspect: cellular component
Evidence codes: ISS sequence or structural similarity

Genes annotated directly (1):
- AT14A (transmembrane protein, putative (DUF677)): part of, ISS PMID:10196471

GO term: integrin complex
A protein complex that is composed of one alpha subunit and one beta subunit, both of which are members of the integrin superfamily of cell adhesion receptors; the complex spans the plasma membrane and binds to extracellular matrix ligands, cell-surface ligands, and soluble ligands.
Identifier: GO:0008305
Parent terms: is a protein complex involved in cell adhesion; is a plasma membrane signaling receptor complex
